# thymus development (GO:0048538)

Organism: Danio rerio
Source: FishEnrichr library GO Biological Process GeneRIF
Set type: genes linked to the term through PubMed papers that mention both

Genes (10):
- cnr2 (cannabinoid receptor 2)
- e2f1 (E2F transcription factor 1)
- gh1 (growth hormone 1)
- ghra (growth hormone receptor a)
- irf7 (interferon regulatory factor 7)
- klf9 (KLF transcription factor 9)
- ncor2 (nuclear receptor corepressor 2)
- rb1 (retinoblastoma 1)
- selp (selectin P)
- urb2 (URB2 ribosome biogenesis homolog)
